Organism: Homo sapiens
Source: Probes & Drugs

Targets (4):
- SCN1A (sodium voltage-gated channel alpha subunit 1): biochemical pActivity 4.83; cellular pActivity 4.84
- SCN2A (sodium voltage-gated channel alpha subunit 2): blocker; biochemical pActivity 7.96
- SCN5A (sodium voltage-gated channel alpha subunit 5): biochemical pActivity 4.55; cellular pActivity 4.52
- SCN8A (sodium voltage-gated channel alpha subunit 8): blocker; biochemical pActivity 7.99; cellular pActivity 7.96

Compound: XPC-5462
